Organism: Homo sapiens
Source: Probes & Drugs

Targets (4):
- NPC1 (NPC intracellular cholesterol transporter 1): biochemical pActivity 5.45
- MEN1 (menin 1): biochemical pActivity 4.4
- RAB9A (RAB9A, member RAS oncogene family): biochemical pActivity 5.75
- KMT2A (lysine methyltransferase 2A): biochemical pActivity 4.4

Compound: WAY-311727
